cyclic nucleotide biosynthetic process
Bos taurus, Gene Ontology annotations

The chemical reactions and pathways resulting in the formation of a cyclic nucleotide, a nucleotide in which the phosphate group is in diester linkage to two positions on the sugar residue.

Identifier: GO:0009190
Synonyms: cyclic nucleotide anabolism; cyclic nucleotide biosynthesis; cyclic nucleotide formation; cyclic nucleotide synthesis
Parent terms: is a nucleotide biosynthetic process; is a cyclic nucleotide metabolic process
Child terms with annotated genes: cAMP biosynthetic process (10); cGMP biosynthetic process (12)
Aspect: biological process
Evidence codes: IEA electronic annotation

Genes annotated directly: involved in, IEA (19):
GUCY2C, ADCY5, ADCY4, ADCY7, ADCY9, ADCY3, NPR1, GUCY2D, ADCY1, GUCY1A2, ADCY10, GUCY2F, GUCY1A1, ADCY6, ADCY8, ADCY2, NPR2, GUCY1B1, A0AAA9TPG3

Further genes annotated to more specific terms (3):
NPPB, NPPC, NPPA
